GO term: sensory perception of sour taste
Species: Rattus norvegicus
Database: Gene Ontology annotations
Description: The series of events required to receive a sour taste stimulus, convert it to a molecular signal, and recognize and characterize the signal. This is a neurological process.
Identifier: GO:0050915
Synonyms: sour taste perception
Parent terms: is a sensory perception of taste
Child terms with annotated genes: detection of chemical stimulus involved in sensory perception of sour taste (2)
Aspect: biological process
Evidence codes: IEA electronic annotation; ISO sequence orthology; NAS non-traceable author statement

Genes annotated directly (8):
- Scnn1g (sodium channel epithelial 1 subunit gamma): involved in, NAS PMID:22983350
- Asic3 (acid sensing ion channel subunit 3): involved in, ISO
- Scnn1a (sodium channel epithelial 1 subunit alpha): involved in, NAS PMID:22983350
- Pkd1l3 (polycystin 1 like 3, transient receptor potential channel interacting): involved in, ISO
- Asic2 (acid sensing ion channel subunit 2): involved in, IEA; ISO
- Pkd2l1 (polycystin 2 like 1, transient receptor potential cation channel): involved in, IEA; ISO
- Asic1 (acid sensing ion channel subunit 1): involved in, IEA; ISO
- Scnn1b (sodium channel epithelial 1 subunit beta): involved in, NAS PMID:22983350

Complexes and other annotated entities (1):
- Amiloride-sensitive sodium channel complex, alpha-beta-gamma: involved in, NAS PMID:22983350
